ARF3
Homo sapiens, miEAA, miRTarBase mature

microRNAs (34):
hsa-miR-1-3p, hsa-miR-10a-5p, hsa-miR-125b-5p, hsa-miR-183-5p, hsa-miR-30c-5p, hsa-miR-3123, hsa-miR-3126-5p, hsa-miR-320a-3p, hsa-miR-329-3p, hsa-miR-342-3p, hsa-miR-34c-3p, hsa-miR-362-3p, hsa-miR-377-3p, hsa-miR-3925-5p, hsa-miR-3941, hsa-miR-3976, hsa-miR-4424, hsa-miR-4477a, hsa-miR-4510, hsa-miR-4650-5p, hsa-miR-4789-5p, hsa-miR-5195-5p, hsa-miR-582-3p, hsa-miR-603, hsa-miR-6127,
hsa-miR-6129, hsa-miR-6130, hsa-miR-6133, hsa-miR-6760-5p, hsa-miR-6768-5p, hsa-miR-6770-5p, hsa-miR-6834-5p, hsa-miR-6875-5p, hsa-miR-8485
